positive regulation of myoblast differentiation
Danio rerio, Gene Ontology annotations

Any process that activates or increases the frequency, rate or extent of myoblast differentiation. A myoblast is a mononucleate cell type that, by fusion with other myoblasts, gives rise to the myotubes that eventually develop into skeletal muscle fibers.

Identifier: GO:0045663
Synonyms: up regulation of myoblast differentiation; up-regulation of myoblast differentiation; upregulation of myoblast differentiation
Parent terms: is a positive regulation of cell differentiation; is a regulation of myoblast differentiation
Regulates: positively regulates myoblast differentiation
Aspect: biological process
Evidence codes: IBA biological aspect of ancestor; ISS sequence or structural similarity

Genes annotated directly (2):
- myf6 (myogenic factor 6): involved in, IBA
- myod1 (myogenic differentiation 1): involved in, IBA

Genes annotated directly: involved in, ISS (4):
ripor2, mapk14b, mapk14a, rbm24a
